NONHSAG007490
Homo sapiens, miEAA, NPInter mature

microRNAs (7):
- hsa-miR-135b-5p
- hsa-miR-149-3p
- hsa-miR-455-3p
- hsa-miR-485-3p
- hsa-miR-532-3p
- hsa-miR-670-5p
- hsa-miR-6884-5p
